Organism: Homo sapiens
Source: Harmonizome dataset GeneRIF Biological Term Annotations
Set type: biological term
Association: gene-biological term associations from literature-supported statements describing functions of genes
Measurement: association by literature curation

Genes (23):
- ACHE (acetylcholinesterase (Yt blood group))
- AFP (alpha fetoprotein)
- APAF1 (apoptotic peptidase activating factor 1)
- APIP (APAF1 interacting protein)
- BIRC2 (baculoviral IAP repeat containing 2)
- CARD9 (caspase recruitment domain family member 9)
- CASP2 (caspase 2)
- CASP3 (caspase 3)
- CASP9 (caspase 9)
- CAV1 (caveolin 1)
- CYCS (cytochrome c, somatic)
- DIABLO (diablo IAP-binding mitochondrial protein)
- EIF3M (eukaryotic translation initiation factor 3 subunit M)
- GPI (glucose-6-phosphate isomerase)
- HIP1 (huntingtin interacting protein 1)
- HSP90AB1 (heat shock protein 90 alpha family class B member 1)
- HSPB1 (heat shock protein family B (small) member 1)
- MTCH1 (mitochondrial carrier 1)
- PRKCD (protein kinase C delta)
- TP53 (tumor protein p53)
- TPPP (tubulin polymerization promoting protein)
- UACA (uveal autoantigen with coiled-coil domains and ankyrin repeats)
- XIAP (X-linked inhibitor of apoptosis)

Set: apoptosome
A multisubunit protein complex involved in the signaling phase of the apoptotic process. In mammals it is typically composed of seven Apaf-1 subunits bound to cytochrome c and caspase-9. A similar complex to promote apoptosis is formed from homologous gene products in other eukaryotic organisms. (Gene Ontology, GO_0043293)
